# PMC6592905-41598 2019 45047 MOESM4 ESM.xlsx-HeatMap - D5 3D Vs 2D - up-Unnamed 2

Organism: Homo sapiens
Source: Enrichr library Rummagene signatures
Set type: gene sets mined from supplementary tables of open-access papers
Resource: https://rummagene.com/

Labelled up (26):
- SMYD1 (SET and MYND domain containing 1)
- MYH6 (myosin heavy chain 6)
- ATP1B2 (ATPase Na+/K+ transporting subunit beta 2)
- SOX4 (SRY-box transcription factor 4)
- MEF2C (myocyte enhancer factor 2C)
- KCNH2 (potassium voltage-gated channel subfamily H member 2)
- TBX5 (T-box transcription factor 5)
- CREB5 (cAMP responsive element binding protein 5)
- PPP1R1A (protein phosphatase 1 regulatory inhibitor subunit 1A)
- TNNI1 (troponin I1, slow skeletal type)
- DHRS3 (dehydrogenase/reductase 3)
- PROX1 (prospero homeobox 1)
- SLC8A1 (solute carrier family 8 member A1)
- KCNA5 (potassium voltage-gated channel subfamily A member 5)
- MB (myoglobin)
- CACNA1D (calcium voltage-gated channel subunit alpha1 D)
- PPP2R5A (protein phosphatase 2 regulatory subunit B'alpha)
- CACNG6 (calcium voltage-gated channel auxiliary subunit gamma 6)
- MICAL2 (microtubule associated monooxygenase, calponin and LIM domain containing 2)
- DSP (desmoplakin)
- PLN (phospholamban)
- XIRP1 (xin actin binding repeat containing 1)
- RYR2 (ryanodine receptor 2)
- TNNT2 (troponin T2, cardiac type)
- ACTC1 (actin alpha cardiac muscle 1)
- TGFB2 (transforming growth factor beta 2)

Study: PMC6592905
